# oligosaccharyltransferase complex

Organism: Macaca mulatta
Source: Gene Ontology annotations
Aspect: cellular component
Evidence codes: IBA biological aspect of ancestor; IEA electronic annotation; ISS sequence or structural similarity

A protein complex that is found in the endoplasmic reticulum membrane of eukaryotes and transfers lipid-linked oligosaccharide precursor to asparagine residues on nascent proteins. The complex includes at least eight non-identical subunits. Different forms of the complex containing distinct subunits have been detected in mammals.

Genes annotated directly (8):
- DAD1 (defender against cell death 1): part of, IBA; IEA
- KIF17 (kinesin family member 17): part of, IBA
- KRTCAP2 (keratinocyte associated protein 2): part of, IEA
- LOC715641 (oligosaccharyltransferase complex subunit OSTC): part of, IBA; IEA
- OST4 (oligosaccharyltransferase complex subunit 4, non-catalytic): part of, IBA; IEA
- STT3A (STT3 oligosaccharyltransferase complex catalytic subunit A): part of, IBA; IEA; ISS
- STT3B (STT3 oligosaccharyltransferase complex catalytic subunit B): part of, IEA; ISS; IBA
- TMEM258 (transmembrane protein 258): part of, IEA

Genes annotated directly: part of, IEA; IBA (5):
- TUSC3 (tumor suppressor candidate 3)
- MAGT1 (magnesium transporter 1)
- RPN2 (ribophorin II)
- OSTC (oligosaccharyltransferase complex non-catalytic subunit)
- RPN1 (ribophorin I)

Identifier: GO:0008250
Synonyms: oligosaccharyl transferase complex; OST complex
Parent terms: is a membrane protein complex; is a endoplasmic reticulum protein-containing complex; is a transferase complex; part of endoplasmic reticulum membrane
Child terms with annotated genes: oligosaccharyltransferase complex A (8); oligosaccharyltransferase complex B (7)
